Organism: Homo sapiens
Source: miEAA, NPInter mature

microRNAs (8):
- hsa-miR-1306-3p
- hsa-miR-184
- hsa-miR-22-3p
- hsa-miR-296-3p
- hsa-miR-370-3p
- hsa-miR-412-3p
- hsa-miR-532-3p
- hsa-miR-665

microRNA set: NDST2
